Pain (part 2 of 2)
Homo sapiens, Harmonizome dataset CTD Gene-Disease Associations

An unpleasant sensation induced by noxious stimuli which are detected by NERVE ENDINGS of NOCICEPTIVE NEURONS. (Experimental Factor Ontology, EFO_0003843)

Link: http://ctdbase.org/detail.go?type=disease&acc=MESH:D010146
Set type: disease
Association: gene-disease associations by manual literature curation
Measurement: association by literature curation

Genes, continued:
ILK, MTSS1, PGK1, N4BP2L1, CALB2, B4GALT1, ARID5B, MYL2, COX17, PRKCI, ARHGAP18, DLK1, CFL1, AXL, PTMA, FMO3, DIPK1C, PROSER3, KRT19, TNFRSF12A, HMBS, ANP32A, TUBB, EREG, CD8A,
TRAF6, WSB1, FANCD2, EIF4A2, GLA, PTN, F8, RGS8, IGSF1, NBR1, GPRC5C, FGF5, JCHAIN, MED13L, MORF4L2, MSH3, FH, TSPAN4, HBP1, GRIA3, HSD3B1, MIR21, CDKN2B, IL4R, GNA12,
MEST, ACTR3, CACNA1D, CSHL1, APBA3, TRAFD1, WTAP, KIF2C, ATP6V1A, IRF9, APOD, ARRDC3, PML, PARK7, SLPI, GSTK1, TMEM163, IFI35, ITGB7, APOM, REV1, CREB5, TNFSF4, PBX2, GNG11,
MTHFD1L, ATG12, FGL1, STK17A, PTPRG, IRF2, L1CAM, FAIM, PSMB5, CDCA8, S100A11, DDAH1, RBL1, PSMB2, SLC4A4, ACOX2, HTR2B, PEX11A, MAFK, SMC4, SAA3P, VCP, ATP8B1, GRIN3B, SS18L2,
U2SURP, CYP26C1, PRELID3B, BLOC1S6, KLF1, ZC3H13, ARHGAP45, PNMT, OSBPL8, RCOR1, SOCS6, TRIM38, SLC2A6, SYN1, PHLDA3, CNTF, LIG1, PDCD5, ARRB1, MANF, ATP2A1, DAXX, H4C16, PTGER3, SDCBP,
ARHGEF7, PNPLA3, CYC1, ELOVL2, RCAN1, SOX9, CD24, PPIF, CHKA, PAFAH1B1, IER5, E2F2, NSDHL, SMC2, WIF1, SH3GLB1, ZFPM1, KRT4, CYP46A1, GMDS, MMP16, TCF7, CRIM1, EIF2B4, SRI,
VASN, CEP20, UGT2B15, S100A6, EHHADH, NR1D2, PPIA, TFF1, C1S, CREG1, UBE2L6, ABHD2, STX3, LTBP1, MEOX2, IQGAP2, CCL22, AK2, SLC7A2, MELK, H1-0, LAD1, NAP1L5, SH3GL3, SUMF1,
PBX3, RIPOR2, RYR3, SLC6A18, BCAP29, PHKA2, CPT1B, HAL, TTK, ADCY9, FLRT2, KIF3A, AQP2, TRIM28, ABHD3, PCYT1A, IRX3, MAP3K4, NPTX2, CYP4F2, CLDN11, HAT1, SNAPC5, MIR93, ITGA4,
BTG3, CAPG, ADK, CAMKK2, PRIM2, HDAC4, ATP5PO, IREB2, TRAF4, TRAP1, RBBP8, DLC1, HSDL2, DUSP5, BLVRB, CIRBP, MATN2, ATP5MF, POLR1B, SCG5, RBM14, WNT11, CNTN1, FRMD4B, CD70,
LY6D, SEC62, CDV3, PSMA1, SNAP25, SLC6A20, CLIC3, CHN1, STRIP2, QKI, SLC6A1, C1QB, SERPINB9, RIPK2, RPL7, IFIH1, BMP1, CA12, TMT1A, GZMA, CAPRIN1, SOAT1, KIT, FBXO34, ESR2,
NAT1, CHRM2, CKAP2, LUM, TFF3, CPS1, AP3S2, B3GALNT2, STAC3, CDC42EP3, FTL, SLC31A2, PTGR1, ARPP19, SEC31A, MCCC2, FUCA1, CHRNE, LRBA, PECR, H6PD, FANCI, PPIB, NASP, ABHD4,
AGO2, SLC7A7, TSC1, DHRS2, NET1, RPS3A, SPRR1A, SULT1A3, DDIT4L, DUSP8, CCNA1, ETS1, P2RX5, PCBP4, ITM2A, S100A14, GDE1, CPSF6, SOX13, CUL5, MSR1, SDF2L1, CLIC4, TRAF1, SRSF1,
AKAP9, PRDX6, HP, PDHB, FSHR, HSD17B12, CCN3, GPT2, CCL8, ASPM, NDUFS1, CLDN5, CASP10, ATP2B4, ADAM10, CPN1, PITPNC1, CLMN, MAP7, H2BC5, NEU1, TUFM, KLF13, PC, PAM,
PRKG1, PSMA2, FABP2, TRPC6, CSK, GTF2H3, HAND2, SLC75A1, P2RX3, AFMID, SIRT4, OSBPL7, RNF152, PKNOX2, IFT20, SYT13, ITGA6, ZFAND2A, ACOT1, MAF, MYD88, MT-CO1, MAP1A, GNS, BUB3,
MTFR1, COPB2, RAMP3, EFNA5, BET1L, CALM2, BASP1, ELL2, CSNK2A2, PBX1, ETFB, IRAK2, LAPTM5, ELAVL1, MT-CO2, SLC25A1, DUSP2, APLP2, GM2A, PSMB4, TSC2, PTPRC, RSPRY1, ACBD7, OGG1,
CTU2, ADCY6, NUCKS1, SLC25A30, PPP1R14A, KISS1, ASGR1, STXBP1, FRMD4A, SLC5A5, SLC38A2, SNAI1, HEXB, TYR, GPER1, CD69, ATR, TUBB2A, ADD3, AVPR1A, SORBS1, OPTN, NID1, SERINC3, CAV2,
ATF1, ENPEP, NR1H2, COL4A2, SUCLG1, PBK, RGN, AURKB, KCNA1, SCAF11, GNG2, EZH1, ASGR2, LPGAT1, FBLIM1, CLEC11A, PJA2, QPRT, SLC25A19, PLCB3, CREB3L3, GOLM1, PLAC8, ABHD5, HIBADH,
GPLD1, GOLGA4, PAK3, POLR2A, S1PR3, ASIC3, FBXO11, CRHBP, CPPED1, SCD5, IL33, SLC39A14, PRKDC, CHRNA5, PSMB10, BMPR2, SYNCRIP, HIPK2, PYCARD, NHERF1, UCP3, ECPAS, SORBS2, SCN1B, COX6C,
FXYD3, CENPU, MYL1, FNDC3B, PDLIM2, PIGR, ATP6V1B2, MYO6, DAPK2, PRKCSH, KANK1, SBK1, RUVBL2, ABCG5, SUV39H1, NDUFS2, DEPTOR, TP53I3, MT1F, PSMA5, AMACR, HNRNPH1, PRODH, ASPA, ATP1B3,
RETSAT, PPM1D, TRMT44, ABCB5, SOCS7, NCAM1, RUNX1, RASA2, RGS13, ZNF217, PRPF18, ELMOD3, DDX27, ADAT2, KLHL28, RAB43, AMY2A, ITGA1, SOS1, SLC12A4, SMAD6, F13A1, FOXP3, RHOC, TPMT,
TRPV2, LBH, CNN1, H1-10, GSPT1, ESM1, BLM, HPSE, ALDH1A3, TNFRSF9, CRAT, HNRNPA2B1, PNPLA2, UBE2J1, IPO4, UQCR11, UAP1, SNTG2, DNASE1, HOMER2, COBL, SEPTIN4, ECI2, COL13A1, KCND3,
FMOD, CENPF, CYP11B2, SERPINB5, SPDL1, ERCC5, LOXL2, PVALB, IVL, CCT2, ENPP1, EIF4A1, SORD, CD28, TSLP, UBE2D2, SPTLC2, SLC38A4, SLC16A7, SLC15A2, P4HA2, PZP, CRY1, SLC67A1, SUMO1,
GSTA4, TOP1, OGFR, RNF125, MYF5, TMCC3, TRIP6, LDLRAD4, IL17RA, SYBU, VASH1, TTLL11, TAFA5, CYP4A22, RNF183, CNIH3, HOXA5, RNASET2, PFKP, SAMHD1, MACROH2A1, PIK3R2, RBX1, POLE2, CNDP2,
WSB2, TUBB6, PNISR, SUB1, SMARCA5, MARS1, SPTAN1, TMSB4X, BCL2L2, EDN3, GABBR2, EIF2AK2, CYB5B, VEGFC, TFAP2C, GLB1, KRT15, ECM1, RABGAP1L, CSE1L, LIMA1, NPPC, CCR2, MAT2A, DGAT1,
TRIB1, FABP7, CENPA, CLUL1, MUCL1, PEDS1, CACFD1, ZNF552, ITGB6, CDH11, RACK1, HSD17B10, PRMT1, GREB1, FMO2, EOMES, RGS17, CHRM5, NMU, CNN2, PKP4, NEAT1, CD200, PEMT, LTBP2,
CIDEB, SMC3, KDM4B, SATB1, USP3, CYFIP2, RIF1, NID2, ACY1, PRKD3, DKK3, GRINA, CSF2RB, FZD4, SLC19A2, FLNC, EI24, DPYSL3, GLS2, SRSF3, IRF6, RCAN2, ITGB4, KRT6A, SLC28A1,
MFNG, EGLN3, POLE4, ATP8B2, BTK, IDH2, ECT2, PRR16, RBMS3, MLX, SUGT1, AVPR1B, EP300, ATP1A2, ESRRA, ATG5, TRPV3, TGFBI, USP12, SLC4A8, TMEM125, TMEM200A, PCBP3, NPVF, CYP4F8,
EVI2A, HNRNPA3, BBOX1, ADAM9, ATP5PD, HTR4, SET, NME4, SPARCL1, ATP5F1C, BCLAF1, PIDD1, UBTF, SPRED1, ITM2B, RAD51B, PRP4K, TST, UQCRB, TCF19, RETREG1, NQO2, PLXNB2, FDXR, EHBP1,
SUCLA2, TIMM23, IDH3A, PODXL, SEPTIN11, NTHL1, SEPHS1, HOXA10, CD27, AMFR, GREM2, PXK, EYA2, SDAD1, CHDH, PKN2, NT5C2, RAB1A, TLE2, SAT2, GPR88, HUS1, PTH, ARRB2, SHCBP1,
COQ8A, CDC34, HNRNPA1, CLIC1, SKAP2, MAPK11, PAPPA, CTTN, NDUFV2, CARTPT, RAD23A, MYO5A, TBX3, ETHE1, MEIS2, EPHA4, PKIA, UBE3A, PPFIBP1, GALNT10, SDHC, DRAM1, FOXC1, PAPOLA, NCOA2,
NFXL1, DCLK1, BARD1, PDZK1, SLC16A3, ISG20, PAICS, IL7, ACSL3, TMEM68, SOWAHA, TMEM108, SLIT1, THUMPD1, FASTKD5, RASA1, RASGRP1, HNRNPU, PINK1, DICER1, PSMC6, FDX1, UGT1A4, EEF2KMT, GNRH1,
KCNA4, EPHA3, DVL2, KAZN, TRPM6, PTBP2, NTNG1, FGF4, ARHGEF12, SPINK5, ABCA8, ANO3, EPG5, LIN7B, TIGAR, TTL, BICD2, L3MBTL3, YPEL3, LHCGR, NRF1, LCAT, PSMB8, INPP1, P2RX2,
CTCF, ERCC4, GLRX3, CPM, COL5A3, EFEMP2, CLEC2D, HMGN1, TUBB4B, IFI44L, FILIP1L, EHD1, FNTB, ANLN, MYH10, BCKDHA, KIF5B, ELOVL5, NPM1, TNFRSF25, GNA13, GPRC5A, LRG1, SOX11, ARPC1B,
KDELR3, CYP2F1, ITPR3, ALDH6A1, RBP4, PSMB1, ERCC2, MCAM, PSRC1, NRAS, HHEX, PTPRF, APCS, DENND2B, SYT1, IBSP, MXRA7, FGFR1OP2, SSB, NODAL, IRAG2, PEG10, HSF2, TRRAP, PSMA3,
MT1M, ITPKA, GRM3, ANK1, RRP1B, AGFG1, TLK2, PLPP2, SNRNP25, SAMM50, NME7, ATE1, SELENOS, PTPRN, BRCC3, RHOBTB3, RTKN, IFRD2, MTF2, BLCAP, HSD17B1, GATM, F5, RIPK1, YWHAH,
FZD7, EIF3B, GK, TPP1, CRIP1, SLC15A1, SOX18, GZMB, MASP1, RPL23, HTRA2, SCUBE2, ABCB7, TMEM64, MIR34B, FCF1, GLB1L, LYPD6, FAM81A, NAALAD2, CBLN1, LMTK1, TSTD1, BTBD3, LPAR1,
PSMB9, PVR, NCAPG, EFNB2, ADH4, NDC80, PRDM4, TTLL10, ADAMTS8, IKZF4, ZFAND5, RTCB, ABCC12, RGS1, NFKBIE, GRK5, CCNC, CLCN3, TM4SF1, CACNA1G, IFNGR2, CKS1B, ADAM19, SLC25A33, LIMCH1,
ENTPD1, OGDH, STBD1, NPL, CHD2, CAP2, H2BC4, SLC20A2, KCNJ3, PSMC5, PPP1R1A, HES5, CXXC5, ALOX15, ADAMTS9, NCALD, HIBCH, NRN1, GNAI1, GAS2, RAI14, PCCA, LAMA4, SELENOM, RRM1,
ACTG1, SIPA1L2, DCX, FASTK, AP3M1, HLA-E, GRIK1, CSTF2, HAX1, EBI3, ECHDC3, ALPK2, DNER, NETO2, DOK4, FGG, GSTZ1, COL5A1, PAPSS2, SLC6A8, INHBB, ZMAT3, IL7R, ACTN1, SHMT2,
FGF10, IL10RA, FLCN, SLIT2, TOP2B, TTC3, KIF22, MBL2, LIPG, BCL10, IDE, ELAC2, MIR15B, DIS3, HSPB9, CD8B, LOXL4, S100A2, SAV1, ACVR1B, SLC26A5, COL4A4, MIR26B, RNF24, FKBPL,
NCOA7, LYZ, RGS10, KRT13, CTNND1, EIF3C, KLF12, RALGDS, SLC25A13, CXCL16, TPP2, SERPINA1, TACC3, CTSC, SHBG, ITGAX, AZIN1, YWHAQ, EPHA7, AP2B1, METRN, SLC13A3, GNA11, CHAF1A, NCKAP1,
TFCP2L1, CDK14, HJV, OSBPL3, RPS27L, KCNQ1, HNRNPC, STAMBPL1, CRLS1, IFT25, CCNI2, SLX1A, ZFAND6, SARAF, SLC4A7, MKNK1, LRP5, SNCG, NUP153, POLD4, CPD, RALA, GNB2, DDAH2, HMGN3,
GNAO1, INA, MACF1, GPR137B, EDEM1, ATXN1, GNL3, MAPRE1, MYBL1, CLTB, RAB4A, NEDD4L, KIF1B, GMNN, NPAT, UGT3A1, MED23, EXO5, VBP1, SPRR2D, NME2, CHORDC1, VDAC2, SULT1E1, UHRF1,
MIR15A, AMMECR1L, COIL, NEK9, AMDHD2, ATG4B, SRSF4, ST8SIA3, CLTA, FAU, GPR39, LTB, PXMP4, GABRP, TRIM25, IPO5, KCNJ16, ITPK1, NRXN3, GRIN2D, ERMP1, SNRPA1, TNK2, RALGPS2, TMEM98,
PI4K2B, SAA4, HNF1B, PLEKHA2, PRRC2C, NEK6, COCH, DBT, ATP1A3, TAF1D, IRF3, SLC12A1, SRPX, CYP39A1, PDE4A, ENTPD5, GNRHR, SLCO1B3, GBE1, PLOD2, EIF5A, ACOT2, CPEB2, PCSK5, AADAT,
HOPX, CD53, WDHD1, REEP6, AGPAT3, RARRES2, AXIN2, ANG, PPRC1, UBE2H, NUDT1, PSMA6, MBD1, RRBP1, PROX1, PDSS1, HLA-A, ACTN2, MYADM, BRWD1, ATOSA, CMTM6, SMYD3, TCF21, CEP57,
LARP6, UBE2K, H2BC12, MFAP2, GABRA5, HMGA1, SLC15A4, DNAJC5, TAOK1, NKX2-1, FAABTP, KAT6B, RPN1, PIP5K1B, CD2AP, ERCC1, EPB41L2, LRRN1, FXR2, RRP9, MAN1A1, RGS11, AKIRIN2, TUBB4A, KLRK1,
CDH6, GDF3, CMKLR1, ADPGK, CUEDC2, CLCN4, DLX4, GDF11, ZMYM6, ROCK2, DAB2, RFC4, IHH, PTPN6, SLC34A2, GPD1, PNRC1, CROT, FOXA1, SIK1, BCAR1, LAMA5, PLA2G12A, RASL11B, PLEKHF1,
PRKD1, ACBD3, CMPK2, TFDP2, RIGI, GALE, CYLD, TYRP1, NRTN, TOPBP1, FAM107B, SFTPA1, SLC17A5, ADIPOR1, GPC4, RPL9, NAV3, MCTP1, RHPN2, GABRA6, GASK1B, PPP2R5C, RRAGD, PLEKHA5, ST3GAL4,
GTF2IRD1, CDCA3, AKR1A1, DECR1, AIF1, YWHAB, H3-3B, CIDEC, TLDC2, TIA1, SLC25A37, NCOA4, C1QBP, RPL5, BSCL2, UBE2D3, CLCA1, CDK5R1, C1R, RDH11, PRKAB1, DDT, SYNJ2, GAS7, CLGN,
TSPAN8, ERGIC2, B4GALNT1, KIFC2, HSPA14, YTHDF2, CCDC50, TRIM26, MECR, LCP2, AGPAT5, RDH16, RASSF7, TCIM, CUBN, MDFIC, TUBB1, EPC2, QARS, SIN3A, NOP16, PI4KB, CDO1, HADHA, EXO1,
ACSL4, FKBP11, MITF, P2RY2, KDM1A, SNRPD1, ANAPC1, PPAN, SLC14A2, MR1, GGPS1, RNF19B, CLK4, PIN1, PURA, KIF14, NFE2, GPRC5B, BORA, LGALS9, EIF4G3, RFTN1, SLC16A2, UCN, SMOC1,
ACP1, DLST, TMOD1, SCNN1B, RNASEH2A, MAP4, NANOG, SULF1, APRT, LAMP1, CRELD2, BCR, KLKB1, NISCH, TJP2, ALS2, AZGP1, UGP2, PTPRO, CGREF1, CCR3, BLNK, SEPHS2, EFNB1, TGS1,
NPTXR, NR6A1, NUMBL, OCIAD2, DNTT, HOXD8, GEMIN8, KCNK15, PMEL, PDE6A, H2BC12L, GPR83, YWHAG, CRHR1, CD59, NCAPH, DIO2, USP2, DAPK1, WDR19, IGSF10, WBP1, NOP53, SYNM, RNF19A,
MICB, ANKRD46, CAB39L, NRDC, MIR20B, RAB2A, EFNA4, HOMER3, SOX7, VPS41, OPN3, METTL1, DOK2, LDB2, BTBD2, FOXN3, NPHS2, FAM20C, PLCG2, PTPRZ1, ABHD1, AP1S2, RCC1, CAPZB, PDE10A,
DNAJB5, TENM3, SLC44A1, PARP2, RPS14, SPRY1, PPAT, MAPK6, FRZB, NABP1, DPYSL4, OLFM1, SLC5A6, IDO1, IL17RB, TACSTD2, PPP1CA, SRD5A2, CCKBR, SFRP1, NPR3, AKR1D1, MGST3, PSMB3, FKBP1A,
HSD17B3, ST6GAL1, AHCY, RAD51AP1, CSTB, ATAD2, RIOK3, RHEB, KCNE1, PERP, RPL27A, IMPA2, CLDN2, PRKCH, CCS, CDC37, JARID2, RBM24, CHRNA1, DAB1, OSM, NEK4, AGPAT2, CCDC80, TACC2,
TNFSF13, NCF4, BNIP2, PTPRR, MBD2, PARVA, PLAC1, MIR181D, ZNF202, PGPEP1, LIN7C, ZFPM2, TTI1, SNHG15, EIF3I, TXNDC16, MPP1, FAM110C, CPLANE2, DNAJA3, ARHGEF1, SLC60A2, PDILT, S1PR5, STK24,
STYX, GPSM1, SKIC8, SPRR2A, TRPC1, TRNP1, ACSF3, DNAJB14, MIR132, CCDC136, ANKIB1, MYL10, FOXM1, IGFBP6, EPHA2, TBXA2R, NUF2, CD63, ALDH7A1, PSMB6, UNC5B, GSDME, SDS, TM7SF2, ALDH18A1,
PMEPA1, MAPK13, EIF3A, NR2F6, COL8A1, MVK, UQCRC2, RUNX3, NR0B1, IL16, GPSM2, HNRNPDL, LHX2, VAV2, ABCB6, PTPN21, KLK3, RAB5A, TMED5, TMED9, KLF7, KNL1, ARHGAP26, KCNK2, TBK1,
ROR1, CALML4, BPTF, GALNT3, PALS2, BMP5, ANKRD11, VAMP1, CD163, RNF13, CLOCK, GTF2I, DUSP3, HPX, KRT5, ITGA3, NOTCH3, TGFB1I1, FADS3, GREM1, CAMK2N1, NLRP3, SLC46A1, TNNC1, CADM1,
OSR1, CTSA, TP63, USP36, MAGOH, MBTD1, EMX2, SEH1L, ECE2, ASH1L, ANGPTL6, GNB4, NRG4, PLS1, MDN1, QTMAN, RAB21, SHISA5, PNRC2, MIR146A, C4A, ENPP5, LORICRIN, FPGS, PPM1K,
RAB3C, PRRC2A, FKBP8, CDT1, ELN, UBE2T, SAA1, GRK6, NPAS2, ABTB2, MRPS18B, AMIGO2, TUBA8, BAIAP2, LRIG1, FXYD1, FARSB, COX15, GFPT1, NCOR1, DEPDC1B, ENAH, NFE2L3, PTER, DAD1,
ABHD14B, CD1D, NAIP, SYT9, PHKB, NEUROG1, DLG3, PRKAR1B, TOPORS, MCMBP, TCAIM, FBXW2, ELMO3, ZRANB1, DTX3, LAMTOR3, FCER1G, GCHFR, CALU, ACAA1, DLG1, POLG, IFI27, TPM2, SCN5A,
NNT, RBBP6, PTMS, SLCO4A1, THBS2, ALDH1B1, TMSB10, HAS2, TALDO1, CXCL3, ZCCHC24, CDC42EP5, ADCY1, HOXA9, GALNS, CDYL, TMEFF2, MRPS12, APLNR, NANS, RAB8A, ANGPTL3, MANBA, FEM1B, KDM5A,
PRPF40A, RAB24, RPL36, EBNA1BP2, RBM4, SLC25A45, NANOS1, AKAP8, SLC25A12, ORC4, SH3BP2, LYPLAL1, RPL26, COMMD3, NIN, SPIN2B, CCDC186, MIRLET7D, SLC9A3, LNPEP, HERC5, TLL2, MIR34A, PMM1, MPZL1,
CDC27, SPINT2, PRDM2, ITIH2, TPPP, BCAT2, TFR2, PDLIM5, IL12RB1, GTSF1, RAB32, KRT86, MYO5B, FAM13A, IFI30, PFKM, MT1H, LPO, PSMC3, NAB2, MBNL2, PLK3, NFIA, FBP1, PNP,
MFGE8, TPX2, APOA2, LIPE, CD47, GSTA5, PDHA1, UBB, SGMS1, RPLP0, TREX1, IFNA1, DAP, PPP2R1A, ZFP42, COL9A1, PHF7, MTHFSD, ZNF165, WWC3, ISG20L2, PALM2AKAP2, ADCK5, RHNO1, TMPRSS4,
CAPN9, ALG3, LRRFIP2, HS3ST3B1, AOPEP, HPDL, TMEM144, RAB11FIP2, RFC2, CTSE, EXT1, F11, PXMP2, PSMD8, KIF4A, MGAT2, TUBG1, NDUFA3, LBR, CACNA1H, SLBP, PAX3, HGD, OSBPL1A, SNRK,
USP1, NDE1, PLCL1, EBPL, ATRNL1, CCNDBP1, RORB, PIK3C2G, NFX1, POLR1H, DCUN1D4, GRHL1, GGCX, ABTB3, MIB1, HACD1, NUCB1, TBC1D1, FMO4, SP110, TNNC2, AK5, DLGAP5, MGST2, DCK,
H19, FZD2, CHAF1B, CCT5, APLN, MARCO, PLA2G5, SERPINB8, CRABP1, CALCRL, DEK, CYP2J2, PIAS1, MMP11, XPO1, STEAP1, TSHZ1, TAX1BP3, DNAJB11, NDUFA5, KCNJ6, DYNC1H1, NAB1, SMPDL3A, ATP6AP2,
ECE1, AMPD3, MAFG, MPC2, HNRNPD, LHFPL2, AXIN1, CCDC86, NDUFB3, FAM110B, KMT2C, ASB13, TTC39C, RCBTB2, GOLGA2, SLC25A11, PGP, TOX, ABHD11, SMC6, KIFAP3, DDX3Y, MCFD2, WFDC2, HYOU1,
GRPEL1, IL2RB, PDLIM1, H2AC6, ART5, UPK1A, MPDU1, BCL2L12, NUFIP1, TTYH2, DMTN, DAZAP1, FXYD7, SUGP2, CENPE, HAND1, GLRA3, MIR191, BIRC7, PAPPA2, ECEL1, FGD6, MAZ, ORC2, CNTFR,
DYNLRB1, HSPA7, MIR10B, SYTL1, ALOX12P2, RAB26, RSPO2, KHDRBS3, HCP5
